Protein Kinase Binding (GO:0019901)
Homo sapiens, Enrichr library GO Molecular Function 2026

Set type: genes annotated to a Gene Ontology molecular function
Resource: http://www.geneontology.org/

Genes (531):
ABL1, ACE, ACSL3, ACTA2, ACTB, ACTBL2, ACTG1, ACTL8, ACVR1, ACVRL1, ADAM9, ADCY4, ADCY6, ADD2, ADIPOR1, ADRA2A, AGAP2, ANK2, ANKRA2, ANKRD2, AP1B1, AP2A1, AP2A2, APC, APP,
APPL1, ARHGAP33, ARHGEF7, ATF2, ATF4, ATF7, ATG101, ATG13, AURKA, AVPR1A, AVPR1B, AXIN1, AXIN2, BACE1, BAD, BAG5, BANK1, BCAR1, BCL10, BCL2L1, BCL2L14, BECN1, BICD1, BLNK, BMPR2,
BORA, CAB39, CACUL1, CADPS, CALM1, CALM2, CALM3, CAMK2N1, CAMK2N2, CASP9, CASS4, CAV1, CAV2, CAVIN2, CAVIN3, CCDC102B, CCDC88A, CCNA2, CCNB1, CCND1, CCND2, CCND3, CCNK, CCNT2, CD226,
CD24, CD247, CD3E, CD4, CDC25A, CDC25B, CDC25C, CDC42, CDC6, CDH5, CDK5R1, CDK5R2, CDK5RAP1, CDK5RAP2, CDK5RAP3, CDKN1A, CDKN1B, CDKN2A, CDKN2B, CDKN2C, CDKN2D, CEACAM1, CEACAM20, CEACAM3, CEACAM4,
CEACAM7, CEP152, CEP43, CEP68, CHEK2, CIMAP3, CIRSR, CIT, CKS1B, CKS2, CLASP2, CLTC, CNKSR2, CNTLN, CPAP, CRK, CSK, CSPG4, CTBP2, CYLD, DAB2IP, DACT1, DACT2, DACT3, DAXX,
DAZAP2, DBF4B, DCTN1, DCTN2, DCX, DELE1, DIRAS1, DLG1, DLG2, DLG3, DLG4, DNAJA3, DNAJB2, DNAJC3, DNM1, DOK7, DSP, DUSP1, DUSP10, DUSP16, DUSP19, DUSP22, DUSP3, DVL1, EEF1A1,
EEF1A2, EEF2, ELAVL1, EPHA1, EPHA4, ERCC6L2, ERRFI1, ESR1, EXOC2, EZR, FAF1, FBXO5, FBXO7, FBXW5, FERMT2, FGR, FIRRM, FOXM1, FOXO3, FRMD5, FZD5, GATA6, GCH1, GCSAM, GDF3,
GHR, GNAT1, GOLGA2, GP6, GPRC5B, GPX1, GRB2, GRB7, GRK5, GRM5, GSK3A, GSK3B, GSKIP, GSTP1, HCLS1, HDAC5, HDAC7, HDAC9, HIF1A, HINT1, HNRNPA0, HSF1, HSP90AA1, HSPB1, IBTK,
IFNAR2, IKBKB, IL15RA, IL31RA, ILK, INKA1, INKA2, IQGAP1, IRAK1, IRAK3, IRAK4, IRF5, IRGM, IRS1, ITGAV, ITGB1, ITGB2, JAK2, JTB, KAT2B, KCNA5, KCNQ1, KHDRBS1, KIF11, KIF13B,
KIF14, KIF20A, KIZ, LAT, LATS1, LAX1, LCK, LIME1, LIMS1, LLGL1, LRBA, LRRC7, MACROH2A1, MAD2L2, MAML1, MAP2K3, MAP2K4, MAP2K6, MAP2K7, MAP3K1, MAP3K11, MAP3K12, MAP3K13, MAP3K2, MAP4K2,
MAPK4, MAPK7, MAPK8, MAPK8IP1, MAPK8IP2, MAPK8IP3, MAPKAP1, MAPKAPK2, MAPKAPK3, MAPKAPK5, MAPRE1, MAPRE3, MAPT, MARVELD3, MAVS, MICAL2, MSN, MTCP1, MVP, MYH6, NAIP, NBEA, NBR1, NEDD9, NEFH,
NEK6, NEK9, NELL1, NELL2, NOD2, NOX4, NPM1, NR3C1, NR4A3, NSF, OXSR1, PAK2, PARN, PARP1, PAX6, PDCD10, PDE3B, PDGFRB, PDLIM5, PEBP1, PFKFB2, PGAM1, PHYHIP, PICK1, PIH1D1,
PIN1, PINK1, PKD1, PKIA, PKN1, PKP2, PLCG1, PLCG2, PLEK, PLK1, POLA1, POTEE, POTEF, POTEI, POTEJ, PPEF2, PPM1D, PPP1CB, PPP1CC, PPP1R12A, PPP1R15A, PRAM1, PRC1, PRDX3, PRKAB1,
PRKAB2, PRKACA, PRKAG1, PRKAG2, PRKAG3, PRKAR1A, PRKAR1B, PRKAR2A, PRKAR2B, PRKCB, PRKCD, PRKCH, PRKCSH, PRKD2, PRKG2, PRKN, PRKRIP1, PRR7, PTK2, PTN, PTPN1, PTPN11, PTPN2, PTPN23, PTPN5,
PTPN6, PTPRC, PTPRJ, PTPRK, PTPRR, PYDC1, QARS1, RAB11FIP2, RAC1, RAC2, RAC3, RACGAP1, RACK1, RAD9A, RARA, RB1CC1, RBBP6, RCC2, RELA, RELB, RFFL, RGCC, RHOA, RHOBTB1, RHOBTB2,
RHOC, RHOF, RHOG, RHOH, RHOJ, RHOQ, RHOU, RHOV, RICTOR, RIPK1, RIPK3, RND1, RND2, RND3, RNF13, RNF138, ROR2, RPS3, RPS6, RPS6KA1, RPS7, RPTOR, RYR2, SACK1A, SACK1B,
SACK1C, SACK1D, SACK1E, SACK1F, SACK1G, SACK1H, SASH1, SCN5A, SCRIB, SFN, SH2B3, SIK1, SIKE1, SIRPA, SIRT1, SKAP1, SKI, SLC12A1, SLC12A2, SLC12A3, SMAD1, SMAD3, SMCR8, SMIM26, SMO,
SNAP91, SOCS1, SOX9, SPAG9, SPDYA, SPDYC, SPDYE1, SPDYE10, SPDYE11, SPDYE12, SPDYE13, SPDYE14, SPDYE15, SPDYE16, SPDYE17, SPDYE18, SPDYE2, SPDYE21, SPDYE2B, SPDYE3, SPDYE4, SPDYE5, SPDYE6, SPDYE8, SPDYE9,
SPG11, SPRED1, SPRED2, SPRED3, SPRY2, SQSTM1, SRCIN1, STAP1, STAT3, STING1, STK11IP, STK38, STRN3, STX1B, SUFU, SV2A, SYN1, TAOK2, TBC1D14, TBL2, TCF3, TCF7L2, TCL1A, TCL1B, TELO2,
TEX14, TFRC, TICAM1, TIRAP, TJP2, TNIP1, TNIP2, TNNI3, TOM1L1, TOM1L2, TOP2A, TP73, TPCN2, TPR, TPRKB, TPX2, TRAF2, TRAF6, TRAP1, TREM2, TRIB1, TRIB2, TRIB3, TRIM22, TRIM49,
TRIM5, TRIM6, TRIP4, TRPV4, TSKS, TTN, TUBA4A, TWF2, UFL1, UGT1A10, UGT1A7, UNC5C, USF1, USP37, UTRN, VDAC1, VHL, VRK1, VRK2, WARS1, WAS, WDR45, WNK1, XBP1, XIAP,
YWHAG, YWHAZ, ZBTB4, ZC3HC1, ZFP36, ZFYVE26
